GO term: nuclear retinoid X receptor binding
Species: Homo sapiens
Database: Gene Ontology annotations
Description: Binding to a nuclear retinoid X receptor.
Identifier: GO:0046965
Synonyms: RXR binding
Parent terms: is a nuclear retinoic acid receptor binding
Aspect: molecular function
Evidence codes: IBA biological aspect of ancestor; IDA direct assay; IEA electronic annotation; IPI physical interaction; ISS sequence or structural similarity; TAS traceable author statement

Genes annotated directly (11):
- ARID5A (AT-rich interaction domain 5A): enables, IDA PMID:15941852
- HMGA1 (high mobility group AT-hook 1): enables, IDA PMID:10428834
- MED25 (mediator complex subunit 25): enables, IPI with UniProtKB:P28700 PMID:17641689
- NCOA6 (nuclear receptor coactivator 6): enables, TAS PMID:11443112
- NR4A2 (nuclear receptor subfamily 4 group A member 2): enables, TAS PMID:16243425
- NRIP1 (nuclear receptor interacting protein 1): enables, IBA; IEA
- NSD1 (nuclear receptor binding SET domain protein 1): enables, ISS
- PPARG (peroxisome proliferator activated receptor gamma): enables, IPI with RXRA PMID:19043829; IDA PMID:9568715
- RARG (retinoic acid receptor gamma): enables, ISS; IEA
- TACC1 (transforming acidic coiled-coil containing protein 1): enables, IDA PMID:20078863
- VDR (vitamin D receptor): enables, IPI with RXRA PMID:17426122; IDA PMID:28698609

Genes annotated directly: enables, IEA (5):
NCOR2, NR0B2, NR1H4, NR1H2, NCOA1
